Organism: Mus musculus
Source: miEAA, GO Annotations indirect mature

microRNAs (8):
- mmu-miR-669f-3p
- mmu-miR-3473c
- mmu-miR-136-5p
- mmu-miR-582-5p
- mmu-let-7b-5p
- mmu-miR-466i-3p
- mmu-miR-324-3p
- mmu-miR-511-3p

microRNA set: negative regulation of protein localization to lysosome (GO:0150033)
